Set: Human adenovirus 19 DNA polymerase (gene: E2B)
Species: Homo sapiens
Database: Enrichr library Virus-Host PPI P-HIPSTer 2020
Set type: human proteins that interact, or are predicted to interact, with a virus or viral protein
Resource: http://phipster.org/

Genes (22):
BAG3, BRCA1, CDK2, CSNK2A1, CTNNB1, EGFR, ELAVL1, EP300, ESR1, GRB2, RB1, SRC, STAT3, SUMO2, TARS1, TBP, TRIB3, TUBA1A, VCAM1, YWHAG, YWHAQ, YWHAZ
